Organism: Homo sapiens
Source: Harmonizome dataset GeneRIF Biological Term Annotations
Set type: biological term
Association: gene-biological term associations from literature-supported statements describing functions of genes
Measurement: association by literature curation

Genes (442):
ABCA4 ABCG5 ABCG8 ACE ACTG1 ACTN3 ADAM12 ADCY5 ADD1 ADIPOQ ADK ADRB2 ADRB3 AGER AGT AGTR1 AGTR2 AHR AKR1B1 AKT1 ALK AMH ANGPTL7 ANK3 ANKK1
AOC3 APC APOA1 APOA4 APOA5 APOB APOBEC3G APOE APP AQP1 AQP4 AR ARMS2 ASXL1 ATM ATP2A2 ATP6V0E1 ATP6V1E1 ATXN3 AXIN1 AXL BCHE BDNF BGLAP BRAF
BRCA1 BRCA2 CA8 CASP6 CASR CAV1 CAV2 CCL2 CCL26 CCL3 CCL5 CCN2 CCR1 CCR2 CCR5 CD163 CD209 CD40 CD44 CD59 CD70 CDKN1B CEBPA CERT1 CFH
CHI3L1 CHKB CHRNA1 CHST6 CIITA CLIC1 CLN3 CLOCK CNA1 CNR1 CNTF COL1A1 COL3A1 COMT CPT1B CR2 CREB1 CRP CRTC1 CRYGD CTAG1B CTLA4 CTNNB1 CTSB CXCL12
CXCL8 CXCL9 CXCR4 CYLD CYP11A1 CYP17A1 CYP19A1 CYP1A1 CYP1A2 CYP26B1 CYP2A6 CYP2C19 CYP2D6 CYP2W1 CYP3A4 CYP46A1 DAO DAOA DCD DEFB1 DMD DRD2 DRD4 DTNBP1 DVL3
DYSF E2F1 ECD EDN1 EDNRA EGFR EGR3 ELN EPAS1 EPHA2 EPOR ERBB2 ESCO2 ESR1 ETV6 EYS EZR F2 F5 F7 FAF1 FAS FBXW7 FCGR2A FCGR3A
FCRL3 FFAR2 FGFR2 FIP1L1 FLG FLNC FLT1 FMR1 FOXF1 FOXG1 FOXL2 FOXP2 FTL FUS FUT2 FXN FYN FZD4 FZD5 GABRA2 GATA3 GATA4 GBA1 GCH1 GDF5
GFER GHRH GJB2 GNAS GNB3 GPR143 GRIK2 GRM3 GRM7 GSTM1 GSTT1 HAMP HBA2 HCRT HFE HHEX HJV HLA-DPA1 HLA-DQB1 HLA-DRB1 HMGA2 HMOX1 HNMT HOXA11 HP
HPSE2 HSPA4 HTR1A HTR1B HTR2C HTRA1 ICAM1 IDE IGF1 IL10 IL17A IL18 IL1A IL1B IL23A IL23R IL2RA IL4 IL6 INHA INS INSL3 IRF7 IRS1 ITGB3
JAK2 JAK3 KCNAB1 KCNE4 KCNH2 KCNJ10 KCNQ1 KDR KIAA0319 KIF6 KIT KLF1 KPNA2 KRAS LARS2 LIG3 LRRK2 LSM1 LTA LTF LY86 LYN MADD MAML2 MAOA
MAP2 MAPT MATN3 MBL2 MC4R MECP2 MEFV MEN1 MFN2 MFRP MGMT MICA MICB MLH1 MMP1 MMP10 MMP12 MMP2 MMP3 MMP9 MPG MPO MT-ND4 MTHFR MTNR1B
MTOR MTR MYB MYH7 MYO9B NCF1 NCSTN NLRP7 NOD2 NOS1 NOS2 NOS3 NOTCH3 NOTCH4 NPM1 NPPB NQO1 NQO2 NR0B1 NR1I2 NRG1 PALB2 PAPPA PARP1 PAX6
PAX7 PCA3 PDGFD PDGFRA PER3 PGLYRP3 PGLYRP4 PHEX PHF3 PICALM PIK3CA PIK3CD PITX2 PLAU PMS2 POMC PON1 PPARGC1A PRKACA PRKAR1A PRNP PROX1 PRPH2 PTEN PTGS2
PTMA PTP4A1 PTPN22 PTPRC PTX3 PXN RALBP1 RBP4 RCAN1 RELN REPS2 RGS2 RGS4 RP2 RPGR RRAS S100A8 S100B SAG SAT1 SATB1 SATB2 SDC1 SERPINA1 SERPINB5
SERPINE1 SETBP1 SHOX SIL1 SIX6 SKI SLC1A1 SLC23A1 SLC34A1 SLC40A1 SLC6A3 SLC6A4 SLPI SMAD1 SMAD2 SMAD3 SMAD5 SMAD7 SMAD9 SNAP25 SNCA SOD1 SORL1 SOX9 SPHK1
SPP1 SRSF2 SRY STAT4 STK11 STXBP1 SUMO4 SYK TAAR1 TAAR2 TAAR3P TAAR4P TAAR5 TAAR6 TAAR7P TAAR8 TAAR9 TAB2 TAC3 TBX3 TERC TERT TFPI TFR2 TG
TGFB1 TGIF1 TGM2 TIAL1 TLR1 TLR2 TLR4 TLR9 TNF TNFRSF11B TNFRSF1A TNFRSF1B TNFSF13B TNNC1 TNNI3 TNNT2 TP53 TP53INP1 TPMT TPO TRB TREX1 TRIB3 TRPA1 TYMP
UBE3A UCP1 UCP2 UGT1A1 UMOD VAX1 VDR VEGFA VKORC1 VSX1 VWF WFS1 WNT4 YEATS4 ZC3HAV1 ZEB1 ZNF804A

Set: previous
